microRNA set: Wdr61
Species: Mus musculus
Database: miEAA, TransmiR Transcription factors precursor

microRNAs (3):
mmu-mir-101c, mmu-mir-6236, mmu-mir-7070
